# protein kinase activity

Organism: Candida dubliniensis CD36
Source: Gene Ontology annotations
Aspect: molecular function
Evidence codes: IEA electronic annotation

Catalysis of the phosphorylation of an amino acid residue in a protein, usually according to the reaction: a protein + ATP = a phosphoprotein + ADP.

Genes annotated directly: enables, IEA (86):
- AKL1 (serine/threonine protein kinase)
- ATG1 (serine/threonine protein kinase)
- BCK1 (mitogen-activated protein kinase kinase kinase)
- CAK1 (cyclin-dependent protein kinase-activating kinase)
- CBK1 (serine/threonine protein kinase)
- CD36_03260 (putative serine/threonine protein kinase)
- CD36_04530 (uncharacterized protein)
- CD36_05100 (protein kinase)
- CD36_05760 (serine/threonine protein kinase)
- CD36_05940 (putative protein kinase)
- CD36_06280 (TFIIH complex serine/threonine-protein kinase subunit)
- CD36_07120 (uncharacterized protein)
- CD36_08050 (serine/threonine protein kinase)
- CD36_11350 (uncharacterized protein)
- CD36_18430 (protein kinase)
- CD36_19010 (non-specific serine/threonine protein kinase)
- CD36_20920 (uncharacterized protein)
- CD36_21800 (serine/threonine protein kinase)
- CD36_22400 (casein kinase)
- CD36_27170 (protein kinase)
- CD36_31490 (serine/threonine protein kinase)
- CD36_33350 (uncharacterized protein)
- CD36_44170 (serine/threonine protein kinase)
- CD36_52220 (serine/threonine protein kinase)
- CD36_52940 (serine/threonine protein kinase)
- CD36_62350 (uncharacterized protein)
- CD36_62380 (serine/threonine/tyrosine protein kinase)
- CD36_72030 (uncharacterized protein)
- CD36_73780 (putative serine/threonine protein kinase)
- CD36_80720 (serine/threonine protein kinase)
- CD36_82230 (cyclin-dependent serine/threonine protein kinase)
- CD36_85410 (putative serine/threonine protein kinase)
- CDC15 (serine/threonine protein kinase)
- CDC28 (cyclin-dependent serine/threonine-protein kinase)
- CDC7 (serine/threonine protein kinase)
- CEK1 (mitogen-activated serine/threonine-protein kinase)
- CEK2 (Cek2p)
- CHK1 (Chk1p)
- CKA1 (casein kinase 2 catalytic subunit)
- CKA2 (casein kinase 2 catalytic subunit)
- CLA4 (serine/threonine protein kinase)
- CMK1 (protein kinase)
- CMK2 (calmodulin-dependent protein kinase)
- CRK1 (cyclin-dependent serine/threonine protein kinase)
- CSK1 (mitogen-activated protein kinase)
- CST20 (mitogen-activated protein kinase kinase kinase kinase)
- DBF2 (serine/threonine-protein kinase)
- FUN31 (serine/threonine protein kinase)
- GCN2 (serine/threonine-protein kinase)
- GIN4 (protein kinase)
- HOG1 (mitogen-activated protein kinase)
- HRK1 (putative serine/threonine protein kinase)
- HRR25 (serine/threonine protein kinase)
- HST7 (mitogen-activated protein kinase kinase)
- IRE1 (bifunctional endoribonuclease/protein kinase)
- KIN2 (serine/threonine protein kinase)
- KIN3 (serine/threonine protein kinase)
- KNS1 (serine/threonine protein kinase)
- KSP1 (putative serine/threonine protein kinase)
- MKC1 (mitogen-activated serine/threonine-protein kinase)
- MKK2 (mitogen-activated protein kinase kinase)
- MPS1 (serine/threonine/tyrosine protein kinase)
- NPR1 (serine/threonine protein kinase)
- PAN3 (Pan3p)
- PBS2 (mitogen-activated protein kinase kinase)
- PHO85 (cyclin-dependent serine/threonine-protein kinase)
- PKC1 (protein kinase C)
- PKH3 (protein kinase)
- PRK1 (serine/threonine protein kinase)
- PRR2 (Prr2p)
- RAD53 (serine/threonine/tyrosine protein kinase)
- RCK2 (serine/threonine protein kinase)
- RIM11 (serine/threonine protein kinase)
- SCH9 (serine/threonine protein kinase)
- SHA3 (putative serine/threonine protein kinase)
- SNF1 (AMP-activated serine/threonine-protein kinase catalytic subunit)
- SSK2 (mitogen-activated protein kinase kinase kinase)
- SSN3 (cyclin-dependent serine/threonine protein kinase)
- STE11 (mitogen-activated protein kinase kinase kinase)
- SWE1 (tyrosine protein kinase)
- TOR1 (phosphatidylinositol kinase-related protein kinase)
- TPK1 (cAMP-dependent protein kinase catalytic subunit TPK1)
- TPK2 (cAMP-dependent protein kinase catalytic subunit)
- VPS15 (ubiquitin-binding serine/threonine protein kinase)
- YAK1 (serine/threonine protein kinase)
- YCK2 (serine/threonine protein kinase)

Further genes annotated to more specific terms (7):
YPD1, NIK1, IPL1, RIO2, CD36_10270, MEC1, SLN1

Identifier: GO:0004672
Parent terms: is a kinase activity; is a phosphotransferase activity, alcohol group as acceptor; is a catalytic activity, acting on a protein
Child terms with annotated genes: protein histidine kinase activity (3); protein serine/threonine kinase activity (21); protein serine/threonine/tyrosine kinase activity (1); protein tyrosine kinase activity (1); histidine phosphotransfer kinase activity (1); histone kinase activity (1); cyclin-dependent protein kinase activity (2); protein serine kinase activity (1)
